microRNA set: L-ascorbic acid transmembrane transporter activity (GO:0015229)
Species: Homo sapiens
Database: miEAA, GO Annotations indirect mature

microRNAs (31):
- hsa-miR-574-5p
- hsa-miR-1179
- hsa-miR-3915
- hsa-miR-203a-3p
- hsa-miR-6829-3p
- hsa-miR-6867-5p
- hsa-miR-3649
- hsa-miR-3662
- hsa-miR-224-3p
- hsa-miR-877-3p
- hsa-miR-562
- hsa-miR-6858-5p
- hsa-miR-5009-3p
- hsa-miR-5193
- hsa-miR-3605-5p
- hsa-miR-320b
- hsa-miR-3650
- hsa-miR-4781-5p
- hsa-miR-6791-3p
- hsa-miR-4321
- hsa-miR-660-3p
- hsa-miR-196b-5p
- hsa-miR-4689
- hsa-miR-3679-5p
- hsa-miR-510-3p
- hsa-miR-140-3p
- hsa-miR-526b-5p
- hsa-miR-522-3p
- hsa-miR-6881-3p
- hsa-miR-1224-5p
- hsa-miR-1185-5p
